Compound: DNDI1417941
Species: Homo sapiens
Database: DGIdb

Targets (18):
- ATAD5 (ATPase family AAA domain containing 5): DTC
- ATXN2 (ataxin 2): DTC
- BAZ2B (bromodomain adjacent to zinc finger domain 2B): DTC
- CBX1 (chromobox 1): DTC
- EHMT2 (euchromatic histone lysine methyltransferase 2): DTC
- GMNN (geminin DNA replication inhibitor): DTC
- HKDC1 (hexokinase domain containing 1): DTC
- HSP90AA1 (heat shock protein 90 alpha family class A member 1): DTC
- HTT (huntingtin): DTC
- KDM4A (lysine demethylase 4A): DTC
- L3MBTL1 (L3MBTL histone methyl-lysine binding protein 1): DTC
- MAPK1 (mitogen-activated protein kinase 1): DTC
- MAPT (microtubule associated protein tau): DTC
- NFE2L2 (NFE2 like bZIP transcription factor 2): DTC
- PTBP1 (polypyrimidine tract binding protein 1): DTC
- SMAD3 (SMAD family member 3): DTC
- USP1 (ubiquitin specific peptidase 1): DTC
- XBP1 (X-box binding protein 1): DTC
